Disease: Hereditary Pancreatitis
Species: Rattus norvegicus
Database: Rat Genome Database disease ontology annotations
Identifier: DOID:9008999
Synonyms: Autosomal Dominant Hereditary Pancreatitis; Familial Pancreatitis; Hereditary Chronic Pancreatitis; HP; HPC; PCTT
Parent terms: is a chronic pancreatitis
Evidence codes: ISO sequence orthology

Genes annotated directly (8):
- Bmp15 (bone morphogenetic protein 15): ISO from ClinVar PMID:25741868
- Cftr (CF transmembrane conductance regulator): ISO from CTD; ISO from OMIM; ISO from ClinVar PMID:10026154; 20 more
- Cpa1 (carboxypeptidase A1): ISO from ClinVar PMID:16199547; ISO from ClinVar PMID:17576681
- Ctrc (chymotrypsin C): ISO from CTD; ISO from ClinVar PMID:16199547 | susceptibility, ISO from OMIM
- Prss1 (serine protease 1): ISO from CTD; ISO from OMIM
- Prss2 (protease, serine, 2): ISO from ClinVar; ISO from OMIM; ISO from CTD PMID:8841182
- Sar1b (secretion associated, Ras related GTPase 1B): ISO from ClinVar PMID:12692552
- Spink1 (serine peptidase inhibitor, Kazal type 1): ISO from CTD; ISO from ClinVar PMID:10691414; ISO from ClinVar PMID:10835640 | susceptibility, ISO from OMIM
